RNA polymerase complex
Xenopus laevis, Gene Ontology annotations

Any complex that possesses RNA polymerase activity; generally comprises a catalytic subunit and one or more additional subunits.

Identifier: GO:0030880
Synonyms: multisubunit RNA polymerase
Parent terms: is a transferase complex, transferring phosphorus-containing groups; is a intracellular protein-containing complex
Child terms with annotated genes: DNA-directed RNA polymerase complex (60)
Aspect: cellular component
Evidence codes: IEA electronic annotation

Genes annotated directly (2):
- crcp.S (CGRP receptor component S homeolog): part of, IEA
- polr2d.L (polymerase (RNA) II (DNA directed) polypeptide D L homeolog): part of, IEA

Further genes annotated to more specific terms (58):
- gtf2a1.S (general transcription factor IIA 1 S homeolog)
- taf4.S (TATA-box binding protein associated factor 4 S homeolog)
- taf6l.S (TATA-box binding protein associated factor 6 like S homeolog)
- prim2.S (DNA primase subunit 2 S homeolog)
- polr2e.S (polymerase (RNA) II (DNA directed) polypeptide E, 25kDa S homeolog)
- taf4b.S (TATA-box binding protein associated factor 4b S homeolog)
- polr2h.S (polymerase (RNA) II subunit H S homeolog)
- polr2e.L (polymerase (RNA) II (DNA directed) polypeptide E, 25kDa L homeolog)
- polr2j.L (polymerase (RNA) II (DNA directed) polypeptide J, 13.3kDa L homeolog)
- skic8.S (SKI8 subunit of superkiller complex S homeolog)
- taf4.L (TATA-box binding protein associated factor 4 L homeolog)
- taf12.L (TATA-box binding protein associated factor 12 L homeolog)
- taf8.S (TATA-box binding protein associated factor 8 S homeolog)
- polr1a.L (polymerase (RNA) I polypeptide A L homeolog)
- gtf2h3.L (general transcription factor IIH subunit 3 L homeolog)
- paf1.L (PAF1 homolog, Paf1/RNA polymerase II complex component L homeolog)
- cdk7.L (cyclin-dependent kinase 7 L homeolog)
- taf7L.L (TATA-box binding protein associated factor 7 like L homeolog)
- cdc73.S (cell division cycle 73 S homeolog)
- gtf2a2.L (general transcription factor IIA 2 L homeolog)
- tbp.L (TATA-box binding protein L homeolog)
- mnat1.L (MNAT1, CDK activating kinase assembly factor L homeolog)
- gtf2a1.L (general transcription factor IIA 1 L homeolog)
- gtf2a2.S (general transcription factor IIA 2 S homeolog)
- gtf2e2.L (general transcription factor IIE subunit 2 L homeolog)
- polr2l.L (RNA polymerase II, I and III subunit L gene 1 L homeolog)
- polr2h.L (polymerase (RNA) II subunit H L homeolog)
- taf12.S (TATA-box binding protein associated factor 12 S homeolog)
- gtf2f2.L (general transcription factor IIF subunit 2 L homeolog)
- gtf2f2.S (general transcription factor IIF subunit 2 S homeolog)
- polr2l.S (RNA polymerase II, I and III subunit L gene 1 S homeolog)
- polr3c.S (polymerase (RNA) III (DNA directed) polypeptide C (62kD) S homeolog)
- taf11.S (TATA-box binding protein associated factor 11 S homeolog)
- gtf2a1l.L (general transcription factor IIA 1-like L homeolog)
- polr3f.L (polymerase (RNA) III (DNA directed) polypeptide F, 39 kDa L homeolog)
- leo1.L (LEO1 homolog, Paf1/RNA polymerase II complex component L homeolog)
- cdc73.L (cell division cycle 73 L homeolog)
- polr3g.L (polymerase (RNA) III (DNA directed) polypeptide G (32kD) L homeolog)
- skic8.L (SKI8 subunit of superkiller complex L homeolog)
- polr3k.S (polymerase (RNA) III (DNA directed) polypeptide K, 12.3 kDa S homeolog)
- polr2i.S (polymerase (RNA) II subunit I S homeolog)
- taf2.L (TATA-box binding protein associated factor 2 L homeolog)
- ctr9.S (CTR9 homolog, Paf1/RNA polymerase II complex component S homeolog)
- gtf2h2.S (general transcription factor IIH subunit 2 S homeolog)
- pola1.S (polymerase (DNA directed), alpha 1, catalytic subunit S homeolog)
- polr3h.L (polymerase (RNA) III (DNA directed) polypeptide H (22.9kD) L homeolog)
- prim1.S (DNA primase subunit 1 S homeolog)
- taf1.L (TATA-box binding protein associated factor 1 L homeolog)
- polr3d.L (polymerase (RNA) III (DNA directed) polypeptide D, 44kDa L homeolog)
- polr2i.L (polymerase (RNA) II subunit I L homeolog)
- taf2.S (TATA-box binding protein associated factor 2 S homeolog)
- taf6.L (TATA-box binding protein associated factor 6 L homeolog)
- polr2g.S (polymerase (RNA) II (DNA directed) polypeptide G S homeolog)
- polr2f.S (polymerase (RNA) II subunit F S homeolog)
- rtf1.L (RTF1 homolog, Paf1/RNA polymerase II complex component L homeolog)
- polr2f.L (polymerase (RNA) II subunit F L homeolog)
- leo1.S (LEO1 homolog, Paf1/RNA polymerase II complex component S homeolog)
- ccnh.L (cyclin H L homeolog)
